Organism: Homo sapiens
Source: Enrichr library ARCHS4 Kinases Coexp
Set type: genes whose expression correlates most with the named gene across public RNA-seq samples
Resource: http://amp.pharm.mssm.edu/archs4

Genes (299):
OTUD3, ZNF570, LLNLF-187D8.1, ABCC9, TNRC6B, LYSMD1, ABCA5, ZNF37A, ENPP6, ZNF251, RP11-203I2.2, NPHP3, MDM4, TMEM41B, TMEM209, IAH1, PTPN3, PER2, TBC1D24, LIN7C, TSC22D2, PCMTD1, AP002962.1, DYNAP, ATP6V1G1P7,
ACOXL, DNAJC3, ZNF814, SLC22A11, SOX4, DNAJC24, CARMIL1, ANKRD20A19P, KCNV1, RAB33B, CYP46A1, FAM171B, ZNF514, OCLN, ICA1, FLT1, PRXL2C, INO80D, CEACAM19, TLK1, EYA3, JAKMIP2, NIM1K, TMEM25, UBE4A,
BCL10, ITGA1, TULP4, XRRA1, SEC22B, MIER1, EIF4EP1, THUMPD1, NFIA, APOLD1, TIAL1, MECOM, LCLAT1, NDUFB10P2, XX-CR54.1, CYCSP24, STRN3, ZNF674, PABPC1P11, MTCO1P19, ALG11, MMS22L, TMED4, SPATA6L, TMEM33,
TP53BP1, FNIP1, ZNF382, SMG1P2, MPC2, AKR1B15, USP26, SLC39A10, LMO3, FER, RO60, NBEA, SMG1P5, AC144530.1, RPL18P10, PXMP4, RIN2, DELEC1, AP006285.1, OTUD6A, RREB1, TMEM106B, PATJ, RRP8, PDC,
CTD-2165H16.3, AEBP2, LHFPL5, ANKRD36B, OLA1P3, SUGT1, SCG5, SLC30A7, PKD1L2, RP11-15E18.5, ASPA, RP4-635E18.9, NHSL1, KLHL28, RP11-484L7.2, TYW5, C2orf92, RP11-33B1.1, EXOSC6, UBE2B, N4BP2L2, ZNF875, AP006285.2, MAPK1IP1L, TOR1AIP2,
GDAP1, TCF4, MAP1B, LSM12, CD200, HTRA4, SLC35F1, DIPK2B, ARFGEF3, ZBTB37, FRK, GALR1, PAFAH1B2, SMG1P3, MTND1P32, FAHD2P1, ZNF662, KCNC4, CNOT9, ETNK1, SLC30A2, MARCHF6, TRA2A, RP11-78F17.3, FAM76A,
SRARP, ARHGAP42, UBXN2B, TSPYL1, EXOC8, MPV17L, TBL1XR1, ZNF562, RP11-460G11.2, NUDT3, CCDC149, YWHAQP5, GTF2F2P1, CACNB2, SAMD8, SLCO5A1, PGGT1B, RNF152, RP11-749H20.3, NPFFR1, EGR1, RAB21, ADGRF5, C6orf62, DHFR2,
CLEC1A, PTEN, LCOR, SLC25A16, ZNF563, SAT1, SMCO3, TAS2R13, EFCAB6, ZPBP2, ZNF429, ZDHHC15, LRRTM4, ZNF969P, DAAM1, CXADR, CEP15, FGF12, GPR22, RP4-669P10.19, GDAP2, WTAP, ZDHHC2, CASP2, ZFPM2,
FBXO48, PSMG3, PHKG1, CROCCP3, BCLAF3, CNTNAP2, PDS5B, SKIL, SAR1A, CTD-2554C21.2, PALS2, AC074338.4, SLITRK2, TIGD1, R3HDM2, REEP3, METTL15, PAX6, RP11-455G16.1, BOLA3P4, POGLUT1, DPYSL2, ARID1B, RP11-123C21.2, PPP1CB,
ERO1A, BCL11A, OR7D2, KLKP1, RP11-386I23.1, ZNF286B, CSNK1A1, RP11-453N18.1, ADGRL4, ANKRD10, SLC22A25, IQCF3, KCNT2, PON2, GTF2IP7, ERO1B, RP11-720N19.1, SAMD12, UBE2D4, PIAS2, CBR4, UBE2W, ZNF286A, ZNF451, ZNF91,
POGZ, SNX27, LTN1, CNKSR3, SAR1B, MTSS1, BAG4, DNAJC16, DNAH10OS, ADNP, CACUL1, CEP95, NFIB, RUNX1T1, LRRC1, SSTR2, CHP1, CADPS, PLIN5, MRLN, HSD17B2, SMG1P1, GSTO2, SHANK2, THAP5,
LIMCH1, MTUS1, CERS5, RNF222, SLX4IP, RP11-307A17.2, TMEM236, SPINK8, LDHAL6CP, CFAP69, THRAP3, FYB2, SBNO1, PTBP2, SRSF6, CDC42BPA, ASB4, RGPD5, RP5-1163L11.2, ANKRD40, TAS2R12P, PAN3, RP11-864J10.2, RP11-175G14.2

Set: INSR human kinase ARCHS4 coexpression
